Organism: Homo sapiens
Source: miEAA, NPInter mature

microRNAs (9):
hsa-miR-708-3p, hsa-miR-185-3p, hsa-miR-28-3p, hsa-miR-4306, hsa-miR-3139, hsa-miR-184, hsa-miR-331-3p, hsa-miR-4644, hsa-miR-665

microRNA set: NONHSAG032255
